Relations of Homo sapiens NETO2 in curated interaction databases, through Pathway Commons

NETO2 interacts with ADAM33 (IntAct/BioGRID) [PMID 28514442, 33961781]; AIMP2 (IntAct/BioGRID) [PMID 26496610]; ASIC4 (IntAct/BioGRID) [PMID 28514442, 33961781]; B3GAT1 (BioGRID) [PMID 34079125]; BTNL8 (IntAct/BioGRID) [PMID 26186194, 28514442, 33961781]; CANX (BioGRID) [PMID 35271311]; CCDC82 (IntAct/BioGRID) [PMID 26496610]; CD1B (BioGRID) [PMID 26186194]; CHRNA4 (BioGRID) [PMID 33961781]; CHRNA9 (BioGRID) [PMID 26186194]; CHRNB2 (BioGRID) [PMID 33961781]; CLEC12B (BioGRID) [PMID 33961781]; CLEC2D (IntAct/BioGRID) [PMID 28514442, 33961781]; CRLF2 (BioGRID) [PMID 33961781]; ELAVL1 (BioGRID) [PMID 19322201]; ELAVL4 (IntAct) [PMID 32814053]; FGFR3 (IntAct) [PMID 32814053]; GSN (IntAct) [PMID 32814053]; HFE (BioGRID) [PMID 33961781]; HLA-C (IntAct/BioGRID) [PMID 26186194, 28514442, 33961781]; HLA-DRA (IntAct/BioGRID) [PMID 26186194, 28514442]; HLA-DRB1 (BioGRID) [PMID 33961781]; HS6ST2 (IntAct/BioGRID) [PMID 26496610]; HTR3A (IntAct/BioGRID) [PMID 28514442, 33961781]; HTR3C (IntAct/BioGRID) [PMID 26186194, 28514442, 33961781].
NETO2 interacts with IL13RA2 (BioGRID) [PMID 33961781]; IL9R (IntAct/BioGRID) [PMID 26186194, 28514442, 33961781]; IRS2 (IntAct/BioGRID) [PMID 26496610]; KLRC1 (BioGRID) [PMID 33961781]; KRT17 (IntAct/BioGRID) [PMID 26496610]; LCTL (BioGRID) [PMID 33961781]; LDLRAD1 (BioGRID) [PMID 33961781]; NELFCD (IntAct/BioGRID) [PMID 26496610]; NLRP10 (BioGRID) [PMID 33961781]; NRG1 (BioGRID) [PMID 26186194]; PCDHGC4 (BioGRID) [PMID 33961781]; PON2 (IntAct/BioGRID) [PMID 26186194, 28514442, 33961781]; PTCH1 (IntAct/BioGRID) [PMID 26186194, 28514442]; RAB7A (BioGRID) [PMID 34432599]; RHOU (BioGRID) [PMID 31871319]; RPN1 (BioGRID) [PMID 32788342]; SPRED1 (IntAct) [PMID 32814053]; ST14 (BioGRID) [PMID 33961781]; ST7 (BioGRID) [PMID 29395067]; TGOLN2 (BioGRID) [PMID 35696571]; TIA1 (IntAct/BioGRID) [PMID 26496610]; TMED6 (IntAct/BioGRID) [PMID 28514442, 33961781]; TMEM168 (IntAct/BioGRID) [PMID 26496610]; TMEM17 (IntAct/BioGRID) [PMID 26638075]; TMEM30A (BioGRID) [PMID 26186194].
NETO2 interacts with TMEM30B (IntAct/BioGRID) [PMID 28514442, 33961781]; TMPRSS3 (IntAct/BioGRID) [PMID 28514442, 33961781]; TRIM25 (BioGRID) [PMID 29117863]; TRMT6 (IntAct/BioGRID) [PMID 26496610]; UBQLN1 (IntAct) [PMID 32814053]; WDHD1 (IntAct/BioGRID) [PMID 26496610]; ZNRF4 (IntAct/BioGRID) [PMID 28514442, 33961781].